Transcription factor: TBX2 (T-box transcription factor 2)
Species: Homo sapiens
Database: ChEA3 tissue library, upper GI
Content: genes co-expressed with the factor in samples of this tissue

Co-expressed genes (300):
CCDC102A, FABP5P2, EEF1GP8, AP000361.2, RP11-270C12.3, SURF2, RPL7AP34, RP11-106J23.1, TMEM100, NDST4, RPL5P14, RP11-16E23.4, SPRY4, SCNN1D, CTD-2651B20.2, PDE11A, RPS2P24, RP11-706O15.8, CABCOCO1, TECTA, RP11-572F4.1, RPL5P11, PECR, SNCG, HLA-DRB6,
SMIM3, RP11-140L24.3, CYS1, CLCF1, MIA, RP11-734J24.1, SLCO1C1, TEX56P, TAF7L, ZSCAN32, RPL5P15, FGF18, RP11-244E17.1, ATP1B4, VPS26BP1, OR10A5, CYCSP52, NKAIN4, RPL30P5, CTB-47B11.1, NPTXR, TAFA2, DZIP1, LCA5, BGLAP,
ILKAP, RPL29P25, RP11-3B12.4, RPL13AP23, CHIT1, SHISA7, HMGB1P9, SFRP2, UTP14C, FMO3, MEX3B, BORCS8-MEF2B, ANGPT1, PMS2CL, STIMATE-MUSTN1, KIAA1755, TTLL3, RGR, JAKMIP3, VPS4A, ARMH3, RPL39P28, SP5, RP5-1028K7.3, MCTS2,
RIMKLBP2, ATXN7L1, RPL7AP31, G0S2, ADAM28, SMIM13, MTFR1L, F2R, GSTZ1, POTEJ, RP11-347J14.4, TERB2, MFAP4, ASPSCR1, SNHG33, RPL5P28, CPED1, CLTCL1, STH, NOSIP, CORIN, PRMT7, CPNE4, ZNF415, SPSB3,
RP11-64K12.1, ZNF878, AC002400.1, AC004987.9, ZNF503, CISH, AIPL1, COX7CP1, CLTA, RHOBTB1, CH17-431G21.1, RP1-28C20.1, AMOT, CLEC2B, RPL29P24, RPS7P10, C1QTNF5, AC092933.3, AC005086.2, RPL21P17, RP11-134K1.2, MTERF4, RP11-883G10.1, TMEM64, MRPL10,
TAF13, RPL23AP65, RP11-61L23.2, AC004692.5, HOXA4, NUP85, EID1, SNTB2, POGLUT2, RPL4P6, RPL13AP20, NDUFAF4, ARK2C, TRIM68, CYP3A43, ITGAD, DENND4B, ZNHIT6, NT5C3A, TMSB10P2, EEF1GP5, KRT42P, CTD-2550O8.7, IDO2, ZC3H7A,
FAM50A, RP11-624D20.1, CMTM3, RP3-476K8.4, FIGN, RP11-637O19.3, TMEM176A, SIRPB1, CCNY, ANKRD6, KCNE5, CYP2J2, ZIC1, NACAP8, GADD45GIP1, C14orf39, C10orf88, PSMB10, ARMC7, PNPLA5, SLC25A46, AC007387.2, KLF7, TFPT, LRRC73,
NAGK, AC104304.4, PRRG1, MAP7D2, ZNF334, RP11-50D9.1, TSHZ3, GLI3, NREP, HOXA6, RP11-1094M14.1, ZNF251, RP11-2H8.4, RPL7P11, BTNL2, FAM50B, HOXA5, RPL21P4, SNX3, WFS1, ZEB1, ARMCX1, DUSP26, ECSIT, CCDC88A,
GHR, HPCAL4, ATP2B3, PTBP2, TMEM150B, TMEFF2, RPP40, PMF1-BGLAP, RP11-249L12.1, SDHAF3, RBFOX2, PROM1, GALT, ZNF253, B3GALNT1P1, RP11-288H12.3, LDLRAD3, CA6, RP5-966M1.6, CTC-479C5.12, RP11-96L14.7, RP3-425C14.6, MTND4P30, RP11-119H12.1, BAZ2B,
PANO1, CCNG2, EMP3, AC005363.9, TOMM7, APH1B, HNRNPCP6, UIMC1, SERPINE2, DLG2, ABCG2, RPP30, ZNF536, RBMX2P3, ZBED3, PABPC3, AC008155.1, HSPA12A, ZNF696, GNG11, TMEM39B, MYT1L, MSTO1, ANKS1B, OR7E129P,
RP3-477M7.5, RIOK1, HOXA3, MUSTN1, BCL2, ATOX1, AP000857.2, RPL26P31, RP11-160H12.3, RP11-7F18.1, RPL21P43, RP3-432I18.1, DYNC1LI1, HIGD2A, SDR16C6P, CCT8P1, CDKN1B, ANAPC1P1, AD000091.3, HUNK, SPMIP5, HTR2A, HNRNPCP1, PPP2R5A, CFAP97D1,
PAIP2B, RP11-484L7.2, KCTD8, NIFKP1, OR4K11P, RP11-15H20.8, TAPT1, GLT8D2, MXI1, FAM124A, ATP6V1G1, OPN5, USP32P2, CEACAMP3, ZNF583, NDUFA6, PRDM6, TRIM3, CACHD1, LRP1B, SAXO4, TPTE2P3, IL3, FRG2LP, FZD7
